Age-related sarcopenia
Homo sapiens, DisGeNET, all sources

UMLS: C4268741
Class: Disease or Syndrome

Score below 0.1, mostly text-mined (6):
MSTN, HSD11B1, IGF1, MYOG, TNF, ATP6AP2
